# dendritic spine morphogenesis

Organism: Xenopus laevis
Source: Gene Ontology annotations
Aspect: biological process
Evidence codes: ISS sequence or structural similarity

The process in which the anatomical structures of a dendritic spine are generated and organized. A dendritic spine is a protrusion from a dendrite and a specialized subcellular compartment involved in synaptic transmission.

Genes annotated directly (1):
- ephb1.S (EPH receptor B1 S homeolog): acts upstream of or within, ISS

Identifier: GO:0060997
Parent terms: is a neuron projection development; is a neuron projection morphogenesis; is a dendritic spine organization; part of dendrite morphogenesis; part of dendritic spine development
